Organism: Sus scrofa
Source: Gene Ontology annotations
Aspect: cellular component
Evidence codes: IBA biological aspect of ancestor; IEA electronic annotation

Genes annotated directly (2):
- DGCR8: part of, IEA; IBA
- DROSHA (drosha ribonuclease III): part of, IBA; IEA

GO term: microprocessor complex
A protein complex that binds to heme and to pri-miRNAs, and is required for the formation of a pre-microRNA (pre-miRNA), the initial step of microRNA (miRNA) biogenesis. The complex is composed of the double-stranded-RNA-specific RNase Drosha (also called RNASEN) and the RNA-binding protein DGCR8 (heme-free or heme-bound forms). Within the complex, DGCR8 function as a molecular anchor necessary for the recognition of pri-miRNA at dsRNA-ssRNA junction and directs RNASEN/Drosha to cleave the 3' and 5' strands of a stem-loop to release hairpin-shaped pre-miRNAs.
Identifier: GO:0070877
Parent terms: is a nuclear protein-containing complex; is a ribonuclease III complex
